Factor: him-5 (High Incidence of Males (increased X chromosome loss))
Species: Caenorhabditis elegans
Database: ChIP-Atlas target genes
Method: ChIP-seq peaks within 1 kb of the transcription start site, averaged over public experiments; at most 1,000 genes are listed

Genes ranked by mean peak score (267):
frm-5.2, C26H9A.3, C55C3.8, Y57G11C.8, trf-2, clec-9, F39E9.14, his-37, C50F4.6, F09E10.1, Y62E10A.3, Y80D4G.2, syp-4, his-66, his-65, his-58, his-57, his-47, cyp-31A2, rpb-5, Y57G11C.1130, K08D8.6, K08D8.1, H27M09.5, sre-47,
his-48, Y51B9A.5, srh-246, fbxa-75, C06B3.7, C06B3.6, clc-23, ZK1053.2, C53C11.4, dod-3, srz-32, his-44, his-43, his-16, his-15, his-12, his-11, Y8A9A.2, srt-28, C24B9.3, snf-7, asp-19, Y71A12B.12, his-18, his-17,
frpr-13, egas-1, his-54, his-53, his-52, his-51, his-22, his-21, his-20, his-19, his-60, his-59, his-62, his-61, his-64, his-63, F26A3.4, ego-1, his-9, his-26, his-25, his-14, his-13, his-10, fat-6,
ZK822.9, ugt-24, C49A9.6, rgs-8.2, Y1A5A.1, C36E8.6, Y23H5B.3, his-50, his-49, his-28, his-27, K06C4.1, F07B7.8, pck-2, rgs-8.1, Y47H10A.4, F18E3.13, T13G4.4, his-41, sdz-19, his-32, his-31, F55H12.2, his-56, his-55,
his-46, his-45, B0035.21, K08E7.8, C03B1.10, F45D3.4, dpsm-1, mdt-26, ift-43, fut-3, clec-223, F53A9.8, vps-39, his-6, his-5, F44E7.4, cnc-4, cnc-3, elk-2, Y62H9A.7, irld-1, W02D3.4, W02D3.13, Y43F4A.4, lgg-1,
str-52, srbc-20, F46A8.8, F46A8.7, his-4, his-3, his-68, his-67, cts-1, alg-5, F23F12.12, fbxa-221, unc-85, snt-5, adh-1, Y61B8B.3, set-25, his-34, his-33, his-30, his-29, F09E5.8, tos-1, his-8, his-7,
pqn-27, F18E3.11, E01G4.3, C04F12.7, F17C11.11, F46C5.10, clec-175, mec-6, C04B4.6, icl-1, srbc-3, nlp-31, C32D5.8, T19H5.4, F17C11.12, C27B7.9, srv-21, mak-1, scl-2, rps-28, ins-39, Y41D4B.4, F22B7.9, clec-47, Y41E3.13,
ubq-1, Y48G10A.2, B0410.3, kin-14, tatn-1, chmp-7, T24B8.7, F09F7.6, D1054.18, oaz-1, dpy-11, ZC250.4, hsp-60, Y22D7AL.10, pud-2.2, pud-1.2, pud-1.1, sto-4, F15E6.3, Y81B9A.2, F31F7.1, nlp-34, npp-18, C17H11.4, Y20F4.4,
wip-1, unc-82, larp-1, fat-5, asp-1, scl-3, set-16, drr-2, cpr-1, oac-12, ZK550.6, F26D10.13, Y106G6E.8, pqm-1, smgl-2, Y37E11AM.2, nape-1, acer-1, acs-19, fmo-2, F55H12.7, his-2, his-1, epg-9, cysl-2,
pcf-11, F46C5.1, wht-3, lin-52, har-1, ZK632.9, klp-7, par-5, M117.3, sprr-2, pud-2.1, ftn-1, nlp-33, mdh-1, T19C4.24, ftn-2, ZC395.5, C47E8.4, C47E8.11, urm-1, taf-11.3, sly-1, sip-1, bud-31, lgg-2,
Y94H6A.10, fbxb-72, cpl-1, M176.4, M176.16, F08B12.4, T28B8.1, mif-2, ZC262.13, F48D6.4, F10E9.12, acs-2, Y53F4B.26, siah-1, fld-1, dnj-29, ndua-2
